Organism: Homo sapiens
Source: Human Phenotype Ontology gene annotations

Genes with this phenotype in their diseases (1):
- TUBB2B (tubulin beta 2B class IIb): complex cortical dysplasia with other brain malformations 7 (OMIM:610031)

Phenotype: Frontoparietal cortical dysplasia
The presence of developmental dysplasia of the cortex of frontal lobe and the cortex of parietal lobe.
Identifier: HP:0006930
Parent terms: is a Cortical dysplasia
